Organism: Rattus norvegicus
Source: Gene Ontology annotations
Aspect: biological process
Evidence codes: ISO sequence orthology

Genes annotated directly (1):
- Fut8 (fucosyltransferase 8): acts upstream of or within, ISO

Further genes annotated to more specific terms (49):
Als2, Arfgef2, Becn1, Becn2, Caly, Camlg, Capn1, Cdk5, Ctsd, Ehd3, Gprasp1, Grin2a, Ide, Kif16b, Lgmn, Lmtk2, Mvb12a, Nedd4, Nsg1, Nsg2, Pcsk9, Pex1, Pex10, Pex12, Pex2,
Pex5, Pex6, Pheta1, Pheta2, Pik3r4, Plekha3, Plekhj1, Ptpn1, Ptpn2, Rab11b, Rab40c, Rep15, Rnf43, Sh3glb1, Smurf1, Snx16, Snx17, Snx25, Snx27, Sorl1, Tgfb1, Usp9x, Uvrag, Znrf3

GO term: receptor metabolic process
The chemical reactions and pathways involving a receptor molecule, a macromolecule that undergoes combination with a hormone, neurotransmitter, drug or intracellular messenger to initiate a change in cell function.
Identifier: GO:0043112
Synonyms: receptor metabolism
Parent terms: is a macromolecule metabolic process
Child terms with annotated genes: receptor recycling (31); low-density lipoprotein receptor particle metabolic process (1); receptor catabolic process (18)
